# HOXC5 (homeobox C5)

Organism: Homo sapiens
Source: ChEA3 tissue library, endocrine glands
Content: genes co-expressed with the factor in samples of this tissue

Co-expressed genes (300):
HOXA11 APLN CALY TMEM198 CH25H PDXP GPC1 SLC6A2 HAND1 SHISA7 IFITM10 REPIN1 FAM163B NFASC CEND1 SST MSC EPHB4 CAMK1 RSPO3 RP11-295K3.1 KIAA0930 FLOT1 PPFIA2 ABHD16B
SEZ6L PCDH10 SCG2 INSM1 CHGB GDF3 LRRC4B AC009336.19 PHOX2A CPLX2 VCX3B PEG10 KLF14 STARD10 SLC6A8 PNMT GKN1 ABHD17A EVX1 IFIT2 SEMA3B RGS4 HOXB6 SORCS3 GPR62
CERS2 ABHD8 HOXC10 SYNPO NSG2 PLEKHO1 CSDC2 MAP2K2 PLXNB3 ST8SIA3 SFRP5 NGB CTSD CALR4P EMILIN1 SHISAL1 TBX2 ZNF787 ADGRA1 TRIM62 GML SLC39A12 ADRA2C ZNF503 CYP11B2
OLFM2 SLC25A1P5 CLIP2 HMGB3P10 PFDN6 ABCC3 NDUFAF4P1 INA GRID2 MVP SREBF1 SYT1 DBH CD248 ALKAL2 HEYL CRYBA2 TRIM9 ANKRD13B C2orf66 PCSK1 YWHAG PHYHIP SPIRE1 VAT1
LRRC59 NCBP2L AC145212.2 NEFM SUSD4 LRRC3B COL6A1 CPTP ADGRG6 BATF3 RAB5IF EFNB1 AP2A1 MYO9B ST3GAL4 PTGDS MED25 HOXA10 WNT6 AC012497.2 INSRR PTGER2 GNG8 KCTD17 HSD17B14
SIRT6 IQSEC2 MRAP2 CHRNA3 FABP6 WHRN TH RP11-330M2.4 FEV PENK RHEB RCN3 SHISA8 RP11-1G11.2 HRAS TMEM179 MTMR11 SYT4 TBX20 TMEM59L PRUNE2 PID1 ZNF398 VTN SGPP1
LY6D APLP1 LSP1 C1RL CSAG1 LGALS1 SYN1 NENF KIF5A EPHX1 C1QTNF1 SH2B2 NEK7 ACSL4 COL6A2 KCNG3 SLC10A4 NCAM2 CEP131 PTPRN NECAB3 MCM7 KRT75 PDZRN3 CLUH
DLST BRI3 GNAT3 CSF1 ONECUT2 MEX3D ASB6 PLCB3 ZBTB7B VCX3A KLHDC10 ATG4D CACNG3 KRT9 TAF6 GUCY2F NTRK1 KCNK3 CCDC92B KCNJ5 RP11-94D20.1 CBLN4 RUNDC3B ZNF668 SYNGR3
ADAMTSL2 SLC2A8 CDH24 REG1B RGS2 RAET1L FAM43B ASPHD1 ZNF155 TRIR HES4 EIF4H CSNK1G2 CYCS PVR RUSC1 NIPA2P1 CTIF RP11-959I15.1 CHRD OLFM1 RP1-106C24.1 CENPB NXF3 BCAN
LAMC3 OR2W6P EPPIN-WFDC6 NGFR CALD1 SLC1A4 IL19 KRT18P54 GPR158 GJC2 HCN3 MTRNR2L2 ENTPD6 GPI MID1IP1 MAD2L2 PLCXD3 MAGEA5P MYO7A C2CD2 TFRC KCNQ2 MTAPP1 HIF1A CRNN
GPNMB TMEM196 RASA4 MUSK ZNF680P1 NHERF1 NAMPT SRPX ADAT3 ZNF219 JADE3 MAGEA12 BCL2L10 MAPK8IP2 PHB1P5 QPCT CD70 ALAD BRSK1 AC026369.1 TRIM24 HAPLN1 DCAF15 RNF17 SLC4A10
PHOX2B IL17RC RINT1 RP11-386I14.2 TUBB3 MAGEC2 CYP11B1 PPP1R1B SLC9A6 STRIP2 GNAO1 PNLIP QSOX1 ANO8 NXPH1 GNB2 ZNF768 MAPRE1P1 CACNA1E VWA5B2 C3orf36 PSEN1 TCIRG1 MAP3K6 TBC1D3K
